# ZNF26 (zinc finger protein 26)

Organism: Homo sapiens
Source: TransmiR v3, ChIP-seq

Level 1: binding at a predicted promoter (5):
hsa-mir-12136 hsa-mir-3191 hsa-mir-6505 hsa-mir-8089 hsa-mir-942
